UDP-xylose transmembrane transporter activity
Dictyostelium discoideum, Gene Ontology annotations

Enables the transfer of UDP-xylose from one side of a membrane to the other. UDP-xylose is a substance composed of xylose in glycosidic linkage with uridine diphosphate.

Identifier: GO:0005464
Parent terms: is a pyrimidine nucleotide-sugar transmembrane transporter activity
Aspect: molecular function
Evidence codes: IBA biological aspect of ancestor

Genes annotated directly (1):
- DDB_G0275061 (hypothetical protein): enables, IBA
